# glycosylceramide metabolic process

Organism: Sus scrofa
Source: Gene Ontology annotations
Aspect: biological process
Evidence codes: IEA electronic annotation

The chemical reactions and pathways involving glycosylceramides, any compound formed by the replacement of the glycosidic hydroxyl group of a cyclic form of a monosaccharide (or derivative) by a ceramide group.

Genes annotated directly (1):
- ST6GALNAC3 (ST6 N-acetylgalactosaminide alpha-2,6-sialyltransferase 3): involved in, IEA

Further genes annotated to more specific terms (10):
- B3GALT1 (beta-1,3-galactosyltransferase 1)
- B3GALT2 (beta-1,3-galactosyltransferase 2)
- B4GALT3 (beta-1,4-galactosyltransferase 3)
- FA2H (fatty acid 2-hydroxylase)
- GAL3ST1 (galactose-3-O-sulfotransferase 1)
- GALC (galactosylceramidase)
- GBA1 (glucosylceramidase beta 1)
- GBA2 (glucosylceramidase beta 2)
- GBA3 (glucosylceramidase beta 3)
- UGCG (UDP-glucose ceramide glucosyltransferase)

Identifier: GO:0006677
Synonyms: glycosylceramide metabolism
Parent terms: is a ceramide metabolic process; is a glycosphingolipid metabolic process
Child terms with annotated genes: glucosylceramide metabolic process (7); galactosylceramide metabolic process (3); glycosylceramide catabolic process (4)
